Organism: Schizosaccharomyces pombe
Source: PomBase single-locus phenotype annotations

Genes whose perturbation gives this phenotype (3):
- cnp3 (centromere protein): cnp3delta (deletion, microscopy) PMID:19758558
- mde2 (protein Mde2): mde2delta (deletion, microscopy) PMID:16169489
- rec12 (DNA topoisomerase type II (DSB-forming) Rec12/Spo11): rec12delta (deletion, microscopy) PMID:21920317

Phenotype: abnormal meiotic homologous chromosome biorientation
A cellular process phenotype in which homologous chromosome biorientation is abnormal during meiosis. Homologous chromosome biorientation is the process in which the sister centromeres of one chromosome attach to microtubules that emanate from the same spindle pole, ensuring that homologous maternal and paternal chromosomes are pulled in opposite directions at anaphase of meiosis I.
Identifier: FYPO:0003177
Synonyms: abnormal homologous chromosome biorientation during meiosis; abnormal homologous chromosome orientation involved in meiotic metaphase I plate congression
Parent terms: is a abnormal cellular process during meiotic cell cycle; part of abnormal homologous chromosome segregation
Child terms with annotated genes: abnormal meiotic homologous chromosome biorientation with abnormal kinetochore orientation (1)
